microRNA set: negative regulation of cell growth involved in cardiac muscle cell development (GO:0061052)
Species: Homo sapiens
Database: miEAA, GO Annotations indirect mature

microRNAs (4):
hsa-let-7b-5p, hsa-let-7c-5p, hsa-miR-149-5p, hsa-miR-744-5p
